establishment or maintenance of neuroblast polarity
Drosophila melanogaster, Gene Ontology annotations

Any cellular process that results in the specification, formation or maintenance of the apicobasal polarity of a neuroblast cell, a progenitor of the central nervous system.

Identifier: GO:0045196
Synonyms: establishment and/or maintenance of neuroblast cell polarity
Parent terms: is a establishment or maintenance of cell polarity; part of asymmetric neuroblast division
Child terms with annotated genes: establishment of neuroblast polarity (2); maintenance of neuroblast polarity (3)
Aspect: biological process
Evidence codes: IDA direct assay; IEP expression pattern; IGI genetic interaction; IMP mutant phenotype; NAS non-traceable author statement

Genes annotated directly (9):
- l(2)gl (lethal (2) giant larvae): involved in, IGI with aPKC PMID:19375318
- msps (mini spindles): involved in, IMP PMID:26953351
- Pfdn2 (Prefoldin 2): involved in, IMP PMID:27025979
- Arl2 (ADP ribosylation factor-like 2): involved in, IMP PMID:26953351
- Tbcd (Tubulin-binding cofactor D): involved in, IGI with Arl2 PMID:26953351
- par-6 (par-6): involved in, IMP PMID:11146625; NAS PMID:11740560
- mgr (merry-go-round): involved in, IMP PMID:27025979
- aPKC (atypical protein kinase C): involved in, NAS PMID:11740560; IGI with l(2)gl PMID:19375318; IMP PMID:19789180
- Zif (Zinc-finger protein): involved in, IDA PMID:21074726

Shown not to apply (2):
- sdt (stardust): involved in, IMP PMID:11740559; IEP PMID:11740560; IMP PMID:11740560
- Patj (patj): involved in, IMP PMID:11740559

Further genes annotated to more specific terms (4):
- Cdc42 (Cell division cycle 42)
- Sgt1 (suppressor-of-G2-allele-of-skp1)
- tws (twins)
- Lkb1 (Lkb1 kinase)
